Organism: Drosophila melanogaster
Source: FlyBase gene groups

Members (3):
- Hao (Hydroxyacid oxidase)
- D2hgdh (D-2-hydroxyglutaric acid dehydrogenase)
- L2HGDH (L-2-hydroxyglutarate dehydrogenase)

Gene group: Unclassified ch-oh oxidoreductases (OXRCHOH-U)
Identifier: FBgg0000944
Parent terms: subgroup of Ch-oh group oxidoreductases (OXRCHOH)
